Regulator: DEK (DEK proto-oncogene)
Organism: Homo sapiens
Source: RegNetwork

Targets (11):
ZIK1, TFAP2A, CXCL8, DEK, BCL2, AP2A1, BIRC3, HLA-A, HLA-DQB1, PRDX5, SRRM1
